Organism: Homo sapiens
Source: Rat Genome Database disease ontology annotations
Evidence codes: IAGP association of genotype and phenotype

Genes annotated directly (1):
- CRAT (carnitine O-acetyltransferase): IAGP from OMIM; IAGP from ClinVar PMID:25741868; IAGP from ClinVar PMID:28492532

Disease: Neurodegeneration with Brain Iron Accumulation 8
Identifier: DOID:9009153
Synonyms: CRAT-RELATED CONDITION; NBIA8
Parent terms: is a neurodegeneration with brain iron accumulation
